Organism: Rattus norvegicus
Source: Rat Genome Database disease ontology annotations
Evidence codes: ISO sequence orthology

Genes annotated directly (2):
- Hp (haptoglobin): ISO from OMIM; ISO from ClinVar PMID:25741868
- Atp7b (ATPase copper transporting beta): ISO from ClinVar PMID:25741868

Disease: Anhaptoglobinemia
Identifier: DOID:9001720
Synonyms: Ahaptoglobinemia; AHP; HP-RELATED CONDITION
Parent terms: is a blood protein disease
